Organism: Rattus norvegicus
Source: NCI-Nature Pathway Interaction Database, Enrichment Map gene sets
Note: members projected from human orthologs

Genes (19):
- Mc4r (melanocortin 4 receptor)
- Ncstn (nicastrin)
- Psen1 (presenilin 1)
- Ptn (pleiotrophin)
- Fgf19 (fibroblast growth factor 19)
- Fgfr4 (fibroblast growth factor receptor 4)
- Fyn (FYN proto-oncogene, Src family tyrosine kinase)
- Aph1b (aph-1 homolog B, gamma secretase subunit)
- Agrp (agouti related neuropeptide)
- Psenen (presenilin enhancer gamma secretase subunit)
- Cttn (cortactin)
- Fgfr3 (fibroblast growth factor receptor 3)
- Egfr (epidermal growth factor receptor)
- Fgf23 (fibroblast growth factor 23)
- Pomc (proopiomelanocortin)
- Cask (calcium/calmodulin dependent serine protein kinase)
- Ncan (neurocan)
- Sdc3 (syndecan 3)
- Src (SRC proto-oncogene, non-receptor tyrosine kinase)

Pathway: Syndecan-3-mediated signaling events
